MP_ABNORMAL_CIRCULATING_SERUM_ALBUMIN_LEVEL
Mus musculus, MSigDB 2026.2.Mm, Mammalian Phenotype Ontology

anomaly in the blood level of the major blood protein that is important in maintaining the colloidal osmotic pressure, fatty acid transport and transporting large organic molecules

Exact source: MP:0000199

Members (364):
Cgrrf1, Akap7, Ebf1, Il2ra, Nr0b1, Col4a4, Kiss1r, Aqp3, Cep135, Glrb, Comt, Jag1, Dtx3l, Aurkaip1, Nalcn, Fabp2, Pdcd6ip, Bend7, Rundc3a, Dguok, Zfand6, Ccdc92, Gtf2a1l, Zcchc3, Slc38a10,
Cnbp, Atn1, Tm7sf2, Zc3h4, Gje1, Vkorc1l1, Usp32, Eftud2, Adgrb1, Mthfd1, Irag1, Wdsub1, Pear1, Fcgrt, Fas, Ube3c, Sbk1, Mipep, Tff1, Kyat1, Sptbn1, Kcnh6, Rab36, Alb, Tead3,
1700012B09Rik, Exoc3l2, Lamb2, Stard7, Cln8, Agtrap, Hlx, Klf12, Col4a5, Sdc4, Cebpa, Atp13a3, Ubtf, Arhgap30, Inhbb, Atp8b1, Ubp1, Irgm1, Dact3, Rab33a, Arhgef2, Lsm8, Mmp11, Cyb5d1, Ehmt1,
Sik1, Txndc5, Tent5a, Nutm1, Zfp42, Prss53, Ndfip2, Ube2a, Tram2, Zfp207, Tex261, Cep19, Lypla1, Hddc2, Ubl4b, Ap2a2, Gfi1b, Adgrb3, Nfkbil1, Boc, Wbp1l, Relb, Stx16, Topors, Rreb1,
Dcaf5, Jak1, Trbv19, Cfap44, Vps37b, Anapc13, Cyp7a1, Pgam5, Adar, Tarbp1, Clpp, Bpnt1, Col17a1, Sun1, Dbn1, Atp5mg, Itsn1, Gabarapl2, Snx8, Dnajc14, Dcakd, Cblif, Il1a, Wbp2, Pes1,
Tspan18, Gria1, Atg16l1, Tgm6, Rint1, Cst6, Fgf2, Zfp760, Commd9, Rrm2b, Myzap, Sgpl1, Ap5m1, Slco1b2, Lamp5, Etv6, Epg5, Slc1a4, Rps6kc1, Hrnr, Bscl2, Tbc1d2b, Clybl, Taf6, Slc15a3,
Dpp3, B2m, Mpv17, Sema3f, Armc2, Trib1, Rhpn1, Ubr1, Syt4, C1d, Hibadh, Lrrc8c, Nrxn1, Pmepa1, Sirt4, Agpat2, Sst, Hipk4, Rcc2, Gpr22, Gse1, Acbd5, Agr2, Sh3rf3, Mcf2l,
Zbtb43, Panx1, Synrg, Ccl3, Rexo2, Selenbp1, Med28, Apip, Trim8, Ctdspl, Pllp, Zfp54, Pex3, Chd7, Atp5mk, Ell2, Entpd5, Tdp1, Rnf148, Aim2, Zfp691, Cldnd2, Ltk, Hsd17b1, Syt17,
Fcho2, Rsad2, Nsg2, Arl5c, Klf7, Arhgdia, Dbnl, Tars3, Cd2ap, Ap1m2, Cdc42, Il22ra1, Lama5, Miga2, Il10, Pdcd7, Elof1, Endov, Tnip1, Ash2l, Acmsd, Abcg5, Gnb2, Cyb561, Hpse2,
Galnt1, Inafm1, Galr2, Bloc1s6, Trnt1, Mpnd, Ywhab, Rrbp1, Hint2, Usp54, Gpcpd1, Cyp27a1, Chaf1b, Nagk, Duox2, Nos2, Lypd6b, Fgf23, Magel2, Cd209e, Psmd5, Dnah1, Elk4, Ctsa, Gas6,
Ubac1, Micu2, Trex1, Gnao1, Cry1, St18, Gstm5, Lepr, Duoxa2, Hgsnat, Hnrnpab, Kcng2, Cpap, Dusp18, Esco1, Col4a2, F2, H2ab3, Hdgfl1, Wwox, Fbf1, Ada, Senp3, Oat, Zscan10,
Adnp2, Eif2ak2, Plvap, Kctd1, Kif21b, Foxd2, Slc29a3, Tmem161b, Hnrnpc, Sox21, Nrgn, Fndc3a, Irgm2, Pitpnc1, Arhgap23, Gfpt2, Lancl3, Sez6l, Or9g4, Strbp, Peak1, Aak1, Inhbc, Zmynd8, Atg4b,
Cnpy1, Cracdl, Dcun1d5, Dsg1c, Esrp2, Ing4, Prkaa2, Iqce, Cxcl14, Cxcr2, Zfp558, Eps8l2, Cth, Atp2b1, Park7, Ap4m1, Tmem87a, Rras, 4930404H24Rik, Aff3, Rnf10, Zfp579, Kptn, Akap9, Itga1,
Ulk3, Cidea, Sbk2, Gda, Cyld, Dsg2, Clcn1, Abca6, Atp8b2, Cyp19a1, Slc39a5, Abcg8, Slc5a10, Nlrp2, Ldlrad1, 1500009L16Rik, Wdr45, Kl, Tyw1, Scube3, Tmem167, Arpc1b, Ift43, Clock, Man2b2,
Lcn2, Slc2a12, Paip1, Ltbp1, Kdm4c, Gdap2, Tmem116, Atg7, Slc25a30, Flnb, Ubr7, Chd9, Erap1, Ghr
